# DDT

Organism: Homo sapiens
Source: miEAA, miRTarBase mature

microRNAs (14):
hsa-miR-1-3p, hsa-miR-1185-5p, hsa-miR-1226-3p, hsa-miR-149-5p, hsa-miR-205-3p, hsa-miR-3159, hsa-miR-3185, hsa-miR-3605-5p, hsa-miR-3679-5p, hsa-miR-4501, hsa-miR-5007-3p, hsa-miR-513a-5p, hsa-miR-5197-3p, hsa-miR-92b-5p
